Organism: Rattus norvegicus
Source: miEAA, miRWalk Diseases mature

microRNAs (1):
rno-miR-21-5p

microRNA set: Necrosis
